# Abdominal aortic aneurysm

Organism: Homo sapiens
Source: Enrichr library Rare Diseases AutoRIF ARCHS4 Predictions
Set type: genes associated with a disease
Resource: https://amp.pharm.mssm.edu/geneshot/

Genes (200):
CAPG, FAM20C, CTSL, EHBP1L1, TICAM1, TMBIM1, AP5B1, C5AR1, ZYX, ICAM1, THEMIS2, CD14, PRKCD, VASP, PLEKHM2, ADGRE2, CMKLR1, LILRB2, GAA, TRIP10, BCL3, CYBB, STAT6, IER3, RAB35,
FCGRT, C3AR1, CAPZB, TLR8, ARHGEF2, FTL, TNIP1, LRP10, PNPLA6, ITGAX, UNC93B1, RAB20, TGOLN2, PIK3AP1, CHST15, CTSB, TYMP, ELL, PICALM, EHD1, SIGLEC1, AMPD3, LHFPL2, TCIRG1, CD4,
PSAP, LASP1, FURIN, PILRA, NINJ1, NFKB2, PIM3, PLAUR, PPARD, CD163, HK3, RIPK1, RAB5C, TBC1D2B, CSF1R, ZNF710, CXCL3, SOCS3, VSIG4, LGALS9, RNF19B, SLC16A3, MYO9B, CLCN7, STX11,
MMP19, ACSL1, DENND5A, SNX9, GRN, MOB3C, TOM1, SDF4, TRIM25, MSC, MMP9, GRINA, IL10RA, TRAF1, PPP1R18, ABCC1, PLEKHO1, ZDHHC5, LAPTM5, CTSZ, METRNL, ARHGEF11, GRAMD1A, RAB7B, LRP1,
HELZ2, ANXA11, NUCB1, TNFAIP2, STAB1, ISY1-RAB43, ENG, ACP5, NPL, LAMP1, TFE3, IL1RN, IFI30, TPP1, TNS3, FLVCR2, GM2A, CTSD, MAPKAPK2, WDR1, CTSA, STK40, SPSB1, SPHK1, PIK3R5,
TLN1, TNFRSF1A, TNFRSF1B, ABCD1, WDR81, IFNGR2, KHNYN, CD68, GPR84, RAPGEF1, SLC15A3, CXCL16, SIGLEC9, EMILIN2, HCK, HEXB, ATP13A3, OSCAR, TLR2, NCF2, MAP2K3, CHMP4B, ELF4, C1QC, LILRB4,
RELB, LILRB3, CCRL2, LACTB, SBNO2, IGF2R, MAN2B1, CCR1, GNS, TMEM127, NAGLU, TGFB1, CEBPB, SLC2A6, NFKB1, MMP14, DRAM1, C1QA, IL13RA1, TSPAN4, ARAP1, GNAI2, DHX58, TYROBP, CTSS,
SPI1, OGFR, PXDC1, ARHGAP31, SRC, LITAF, ZC3H12A, CHPF2, MYH9, B4GALT5, PLEKHO2, CREG1, MVP, SLC43A2, SIRPA, FOSL2, PFKFB3, CYP27A1, PLXND1, CCR5, CHST11, TLR4, IRAK2, SQOR, MGAT1
